Organism: Homo sapiens
Source: ChEA3 tissue library, muscle
Content: genes co-expressed with the factor in samples of this tissue

Co-expressed genes (300):
TOR1B, HEXB, SPTLC1, ANO10, SMIM15, NECAP2, CRK, TMED2, GPX8, SLC25A43, DCTD, TSPAN5, DZIP1, SLC2A10, FUCA2, GMPR2, UNC45A, STX2, CRTAP, SLC17A5, TOP1MT, IFT57, C6orf120, TBL2, RER1,
ZMPSTE24, SERINC3, AZI2, GPR176, AC098614.2, FKBP9, TM9SF1, SRPRB, NANP, HTR7P1, ABHD17C, NUDT18, MTCL3, GLT8D1, B3GNT9, SGPP1, CLTA, VAMP3, SLC61A1, DOK1, TRAM1, ATP6V1A, GOLPH3, RAB34, BBS7,
CREBL2, MINPP1, TWF1, SLC29A3, UGDH, ALDH18A1, CMTM6, PLPP6, RCN1, NXT2, DNAJC14, LPAR1, KYAT3, ERLIN1, RECQL, SMPD2, STT3A, GOLGA5, IFT80, ARMC9, RRAGC, RAB5C, AP1S1, TCTN3, GNG12,
DYRK3, STK16, FKTN, APH1B, LMAN1, SNX9, PIGK, FBN1, SEC61A1, SLC35B3, TXLNA, YIPF2, SMARCD2, CLMP, TMEM248, ACO1, CTSB, GTF2E2, COPB1, SLC39A6, ADSS2, MANEA, GNL1, KDELR2, ADAM9,
LRP11, SLC35B2, TULP3, ANXA1, PPM1M, TPST1, ATP11C, SLC71A2, CTTN, SUMF2, CAPN2, RAB13, PABPC1P4, RAB8B, SMOX, C17orf58, PABPC1, LARP6, ATP8B2, STX10, ALG1, LAMP1, WDFY1, MSANTD3, RNPEP,
SH2D4A, PIGV, RAB8A, AP3S1, HSD17B11, FAM114A1, FAS, SLC39A1, CDC50A, SLC9D1, MFSD1, STX12, ETF1, SAR1A, HS1BP3, APMAP, SLC38A5, DSE, CDR2, KDSR, SPART, RFX8, DNASE2, PIGCP1, PRPS2,
ANXA5, CDK5, AC009237.8, SYT11, ARCN1, MAN1B1, OXCT2P1, SLC66A3, RP11-686D22.7, C17orf67, FOLR3, SLC25A32, PCDHGB5, RCN3, WDR46, DNAJC25, CALU, MPZL1, RAB1A, CTSA, VAT1, UNC50, CTSO, OSTF1, ALG2,
FEZ1, KLHL5, DHX40, SEC22C, SMURF2, TMCO4, TRADD, TGOLN2, TPM4, ARPC1B, PLD2, GLB1L, CBLN3, POP1, AIDA, TKT, TSPAN4, GCNT1, LAYN, STX5, SLC39A9, EDEM2, EXT2, TWSG1, CORO1B,
XPOT, TM2D2, NIBAN2, TSNAXIP1, LIPA, FKBPL, COPA, KIF3B, AK8, GLB1, RALGPS2, GINM1, SRSF9, GLTP, TSSK5P, CMPK1, HPS3, NAGLU, RARS1, TMX3, CAPN5, RRAS2, PGRMC1, MOXD1, TOR1A,
LTBR, SLC25A24, ANKRD13A, ATP6V1C1, FIG4, GPR108, SRPX, IKBKE, TEKTIP1, AC093616.4, STEAP1, RPN2, VAMP7, MTX1, PI4K2A, TM7SF3, BICC1, TMEM181, LGALS3, SURF4, TMEM43, MCUB, VKORC1, TLCD3A, ZSCAN12P1,
SPATA18, NSMAF, TCP11L1, DOLK, VANGL1, ANKS6, UNC119B, HRH1, GGACT, DTD1, VCF1, CMTM1, TWIST2, ARFIP2, DNAAF11, CLEC11A, TPBG, DPY19L1, RAP1GDS1, PRELID3B, SCPEP1, EDEM1, FAF2, CCDC74B, NMRAL1,
NAGA, APPL2, CD63, PDCD4, VPS41, P3H3, SOAT1, MGAT2, GNS, IFT52, RAB23, MGAT1, MRC2, ATP6AP2, TXNRD1, TMEM87B, RBM45, MMP17, SNX6, JRKL, OAT, SPCS3, LURAP1L, DDR2, XPO6

Transcription factor: TCFL5 (transcription factor like 5)
